Organism: Homo sapiens
Source: RegNetwork

Targets (1):
ASCC3

Regulator: ASCC1 (activating signal cointegrator 1 complex subunit 1)
